# regulation of endocytic recycling

Organism: Homo sapiens
Source: Harmonizome dataset GO Biological Process Annotations 2025
Set type: biological process
Association: gene-biological process associations from curated gene annotations
Measurement: association by literature curation

Any process that modulates the frequency, rate or extent of endocytic recycling. (Gene Ontology, GO_2001135)

Genes (15):
ACTN2, ARHGAP1, ARHGAP8, ATP9A, EHD1, EHD2, EIPR1, INPP5F, MTMR4, PLA2G3, PLA2G4E, RAB11A, RAB11FIP3, RAB43, SORL1

Link: http://amigo.geneontology.org/amigo/term/GO:2001135
